Transcription factor: ZNF394 (zinc finger protein 394)
Species: Homo sapiens
Database: ChEA3 tissue library, ovary
Content: genes co-expressed with the factor in samples of this tissue

Co-expressed genes (300):
GSTK1, CLDN4, CAPZA2, HBP1, TMEM219, C1orf210, SYPL1, LAMTOR4, TSC22D1, ZNF737, NDUFA5, TMED4, AP006285.1, AP006285.2, CXADR, ELF3, TMEM68, PRSS8, COX6B1P3, SRARP, OMA1, MTERF1, TSTD1, RBM48, SRI,
TMEM59, RIMBP3, KRIT1, TOR1AIP2, CSRNP3, ATP5MF, STX19, ZNF16, CREB3L4, ZNF701, GGT6, PPP1CB, RSPH3, CTD-2192J16.17, SH3YL1, RINT1, CLDN12, HSCB, EPCAM, TM9SF2, ZKSCAN1, TMEM33, ZNF708, FAM76A, TMEM50B,
MRPL42, CD9, PEX11B, ZNF250, UBE2D4, FZD3, SPCS1, PCMTD2, GTPBP10, PRR15L, SLPI, TSPAN31, SMIM22, GLRX5, LRRC75A, SLC30A7, CLDN7, CD200, MDH2, PATJ, PLCG2, HNMT, ARPC1B, C1GALT1, SLC25A40,
TMEM243, ZNF506, KLHL24, ZNF468, ARPC5, SYT11, ZNF124, KRT18P36, TM2D1, NDUFB1, RPL18A, COQ8A, YIPF3, ING4, RP11-330L19.2, GATAD1, YIPF4, IAH1, TANK, ZNF800, TXNDC15, AC005477.1, TMEM106B, LRRC28, ZNF655,
TMBIM4, PDCL3P3, ZNF253, OST4, PFDN5, AKAP9, STMP1, TES, NDUFB7, EFNA1, COP1, PEX1, RPS19, ZNF440, SLC44A4, BROX, VAMP8, TEX264, CCT5P1, SDCCAG8, LGALS3, BOLA2P2, EDEM2, IGHVII-44-3, RSBN1L,
AC013262.1, MAGT1, SHQ1, RP11-73B2.6, DNAJC19, AIG1, ZNHIT1, ZNF548, STK17B, AC114783.1, PXMP4, IMMP2L, ZNF28, SSR4, ACKR3, SUGT1, NIPAL2, ZNF747, ATRAID, BPNT1, PPP1R9A, NDUFB5, ARSD, SLC35D4, FRMD4B,
TCP11L2, GIPC2, ARF5, NIT1, DHRS7B, SACK1A, TMEM60, SRPK2, VPS50, PBOV1, AP000281.1, SLC15A2, ZNF254, CRIPT, STEAP2, ZNF529, MKRN1, RP11-368M16.7, ATP6V0B, RP11-385J1.3, ARPC1A, RP13-580B18.1, TMPRSS3, ORC5, RP5-1000K24.2,
IRF6, ABHD16A, LIN7C, ZNF91, STYXL1, CCNDBP1, MTND4P16, NPC2, CNOT4, FAM227B, TOGARAM1, WFDC2, POLR2J3, SMIM30, NRSN1, TMEM209, EXOC4, DNAAF4, COX20, ZNF627, KLHL14, THAP5, MPZL3, ITGB8, ZNF791,
LY6H, RASEF, RP11-111F5.6, GEMIN2, ZNF626, PCMTD1, IRF9, DNAJB9, TCEA3, ASS1, ZFP36L2, ST7, CTD-2192J16.20, EMC4, BKGD, LYRM1, PAIP2B, C3orf38, TFF3, ARMC10, AC104634.3, GALNT3, COA5, AC004938.5, SELENOW,
IFT22, TMEM238L, CEP68, MINDY4, RPL21P103, CLLU1, RP1-49C23.1, WASL, AIFM1P1, SMIM24, SERINC5, GAPDHP42, ZNF625-ZNF20, HNRNPA1P54, ACOT8, DUX4L4, ZNF596, FLVCR1, BST2, KRT18P15, SERF2, PSMC1P3, DHRS3, COXFA4, DUSP18,
C3orf22, ERGIC3, POP5, GNL2P1, PSME1, SOX17, RPS27, BUD31, ZNF681, NAALADL2, TIGD1, RCBTB2, CH17-248H7.3, SDHAF4, FMOD, LY6G6D, DBT, RP11-383G10.3, REST, DLD, RO60, N4BP2L1, PNPLA8, RPL7P26, TAF8,
ZNF354B, IRF2BP2, ARL6IP5, SFT2D2, SKIL, FAM174B, H2AC21, LAMTOR3, DMAC2L, ALG3P1, TRAPPC2, NDUFB2, CYCSP38, SUMO2P3, XIAP, AP1M2, MTND4P11, PSMC2, PSENEN, RNF7, AFTPH, DAMA-236L13.19, RP11-807E13.2, SYK, RP11-626A5.2
